# abdominal 7 ventral denticle belt

Organism: Drosophila melanogaster
Source: FlyBase phenotype annotations (phenotypic class, or the anatomical structure affected)

Any ventral denticle belt (FBbt:00005201) that is part of some abdominal segment 7 (FBbt:00000028).

Genes whose perturbation gives this phenotype (36):
- arm (armadillo): arm<25B> PMID:7906389
- cype (cyclope): cype<03771> (maternal effect)
- sgg (shaggy): sgg<M11> PMID:8107779
- slp2 (sloppy paired 2): slp2<hs.PC> (embryonic stage) PMID:8022780
- Ino80 (INO80 complex subunit): Ino80<Δ4> PMID:20545766
- fs(2)mel2 (female sterile (2) maternal effect lethal 2): fs(2)mel2<1>
- hry (hairy): hry<VP16.1-268.hs> PMID:9003784
- bcd (bicoid): bcd<A52-56.Tag:HA> PMID:11923203; bcd<+t8> PMID:9118810
- pck (pickel): pck<EA97> PMID:8510653
- gsb (gooseberry): gsb<hs.PBH> (heat sensitive) PMID:8223460
- Cdk4 (Cyclin-dependent kinase 4): Cdk4<3> (germline clone, rescuable maternal effect) PMID:12586062
- abd-A (abdominal A): abd-A<S1> PMID:3929021; abd-A<S2> PMID:3929021; abd-A<HC7JA1-GAL4> PMID:21276241
- D (Dichaete): D<87> PMID:8951062; D<96> PMID:8951062
- ftz-f1 (ftz transcription factor 1): ftz-f1<209> PMID:14654217
- nkd (naked cuticle): nkd<2> PMID:8287799
- smo (smoothened): smo<unspecified>
- hh (hedgehog): hh<hs.PI> PMID:8287482; hh<11> PMID:8287799; hh<3> PMID:8287799; 2 more
- Stat92E (Signal-transducer and activator of transcription protein at 92E): Stat92E<06346> PMID:9784499
- vah: vah<1>
- oc (ocelliless): oc<otd-YH13>
- en (engrailed): en<57> PMID:8287799; en<6> PMID:3151689; en<4> PMID:3151689; 1 more
- por (porcupine): por<PB16> PMID:7906389
- cnc (cap-n-collar): cnc<B.hs> (heat sensitive) PMID:9778513
- nanos (nanos): nanos<bcd.3UTR> (maternal effect) PMID:1423595
- tkv (thickveins): tkv<4> (maternal effect) PMID:8044837
- ftz (fushi tarazu): ftz<14> PMID:4079981
- gt (giant): gt<YA82> PMID:9729485
- fs(2)mel4 (female sterile (2) maternal effect lethal 4): fs(2)mel4<1> (maternal effect); fs(2)mel4<2> (maternal effect)
- Abd-B (Abdominal B): Abd-B<S2> PMID:3929021; Abd-B<S3> PMID:3929021; Abd-B<S4> PMID:3929021; 2 more
- wg (wingless): wg<hs.PN> PMID:7906389; wg<l-17> PMID:8287799; wg<l-8> PMID:8287799; 1 more
- ptc (patched): ptc<9> PMID:8287799; ptc<9> PMID:1653907; ptc<8> PMID:1653907; 2 more
- hop (hopscotch): hop<25> (germline clone, maternal effect) PMID:12586062; hop<2> PMID:9784499
- scw (screw): scw<5> PMID:7958918
- odd (odd skipped): odd<2> (larval stage) PMID:3240861; odd<unspecified>; odd<1>
- Egfr (Epidermal growth factor receptor): Egfr<f1> PMID:8406000
- dsh (dishevelled): dsh<477> (germline clone) PMID:7906389; dsh<477> PMID:7906389; dsh<3> PMID:8288125

Identifier: FBbt:00002927
Parent terms: is a abdominal ventral denticle belt; part of larval abdominal segment 7
